DYRK3 (dual specificity tyrosine phosphorylation regulated kinase 3)
Homo sapiens, KEA3, PhosphoNetworks.rawKSI library

Content: substrates found on protein microarrays (PhosphoNetworks)

Substrates (18):
TERF2IP ANKS1A NOC2L MLX ACAP2 HLCS XPA SFMBT1 EIF4B TFAM CSRP3 HCLS1 LIG1 UHMK1 RBM17 GRHL1 FAM110D ETV4
